GO term: protein K63-linked deubiquitination
Species: Xenopus laevis
Database: Gene Ontology annotations
Description: A protein deubiquitination process in which a K63-linked ubiquitin chain, i.e. a polymer of ubiquitin formed by linkages between lysine residues at position 63 of the ubiquitin monomers, is removed from a protein.
Identifier: GO:0070536
Parent terms: is a protein deubiquitination
Aspect: biological process
Evidence codes: IEA electronic annotation; ISS sequence or structural similarity

Genes annotated directly (1):
- brcc3.L (BRCA1/BRCA2-containing complex subunit 3 L homeolog): acts upstream of or within, IEA; ISS

Genes annotated directly: acts upstream of or within, IEA (5):
- stambp.L (STAM binding protein L homeolog)
- stambp.S (STAM binding protein S homeolog)
- otud4.S (OTU deubiquitinase 4 S homeolog)
- stambpl1.S (STAM binding protein like 1 S homeolog)
- stambpl1.L (STAM binding protein like 1 L homeolog)

Genes annotated directly: acts upstream of or within, ISS (6):
- otud5.L (OTU deubiquitinase 5 L homeolog)
- otud5.S (OTU deubiquitinase 5 S homeolog)
- usp20.L (ubiquitin specific peptidase 20 L homeolog)
- yod1.L (YOD1 deubiquitinase L homeolog)
- zranb1.L (zinc finger RANBP2-type containing 1 L homeolog)
- zranb1.S (zinc finger RANBP2-type containing 1 S homeolog)
